microRNA set: SLC25A38
Species: Homo sapiens
Database: miEAA, NPInter precursor

microRNAs (1):
hsa-mir-30c-1
